GO term: nitric-oxide synthase complex
Species: Sus scrofa
Database: Gene Ontology annotations
Description: A protein complex which is capable of nitric-oxide synthase activity.
Identifier: GO:1903958
Parent terms: is a oxidoreductase complex
Aspect: cellular component
Evidence codes: IEA electronic annotation

Genes annotated directly (3):
- CYB5R3 (cytochrome b5 reductase 3): part of, IEA
- MTARC1 (mitochondrial amidoxime reducing component 1): part of, IEA
- CYB5B (cytochrome b5 type B): part of, IEA
